Organism: Mus musculus
Source: Mouse Genome Informatics, Mammalian Phenotype annotations of single-gene genotypes

Genes whose perturbation gives this phenotype (7):
- Efnb1 (ephrin B1): Efnb1<tm1Rha>/Efnb1<+> PMID:12919674
- Dlk1 (delta like non-canonical Notch ligand 1): Dlk1<tm1Hsul>/Dlk1<tm1Hsul> PMID:12101250
- Hoxa6 (homeobox A6): Hoxa6<tm1Mrc>/Hoxa6<tm1Mrc> PMID:7918106
- Hoxb8 (homeobox B8): Hoxb8<tm1.1Jdes>/Hoxb8<tm1.1Jdes> PMID:11311170
- Gdf11 (growth differentiation factor 11): Gdf11<tm1Sjl>/Gdf11<tm1Sjl> PMID:10391213; Gdf11<tm1Sjl>/Gdf11<+> PMID:10391213
- Hoxa4 (homeobox A4): Hoxa4<tm1Bhr>/Hoxa4<tm1Bhr> PMID:7809093
- Psip1 (PC4 and SFRS1 interacting protein 1): Psip1<Gt(betageo)1Hgs>/Psip1<Gt(betageo)1Hgs> PMID:16980622

Further genes annotated to more specific terms (33):
- Arid5b (AT-rich interaction domain 5B)
- Ash1l (ASH1 like histone lysine methyltransferase)
- Bmp7 (bone morphogenetic protein 7)
- Chuk (conserved helix-loop-helix ubiquitous kinase)
- Csrnp1 (cysteine-serine-rich nuclear protein 1)
- Dppa4 (developmental pluripotency associated 4)
- En1 (engrailed 1)
- Fstl1 (follistatin-like 1)
- Gpc3 (glypican 3)
- Hoxa10 (homeobox A10)
- Hoxa5 (homeobox A5)
- Hoxc9 (homeobox C9)
- Hoxd3 (homeobox D3)
- Hoxd8 (homeobox D8)
- Impa1 (inositol (myo)-1(or 4)-monophosphatase 1)
- Intu (inturned planar cell polarity protein)
- Map3k4 (mitogen-activated protein kinase kinase kinase 4)
- Mllt3 (myeloid/lymphoid or mixed-lineage leukemia; translocated to, 3)
- Phc2 (polyhomeotic 2)
- Ptch1 (patched 1)
- Rpl38 (ribosomal protein L38)
- Rps7 (ribosomal protein S7)
- Schip1 (schwannomin interacting protein 1)
- Sema3a (sema domain, immunoglobulin domain (Ig), short basic domain, secreted, (semaphorin) 3A)
- Sgpl1 (sphingosine phosphate lyase 1)
- Smarcad1 (SNF2 related chromatin remodeling ATPase with DExD box 1)
- Sox11 (SRY (sex determining region Y)-box 11)
- Ssbp3 (single-stranded DNA binding protein 3)
- Tiparp (TCDD-inducible poly(ADP-ribose) polymerase)
- Traf4 (TNF receptor associated factor 4)
- Uncx (UNC homeobox)
- Zfand5 (zinc finger, AN1-type domain 5)
- Zfp950 (zinc finger protein 950)

Phenotype: asymmetric rib joints
loss of bilateral symmetry in rib attachments to the vertebral column or to the sternum
Identifier: MP:0000155
Synonyms: asymmetric rib articulation; asymmetric rib attachment
Parent terms: is a abnormal rib joint morphology
Child terms with annotated genes: asymmetric sternocostal joints (32); asymmetric costovertebral joints (1)
